neurodevelopmental disorder with hypotonia, stereotypic hand movements, and impaired language
Xenopus laevis, Alliance of Genome Resources disease annotations

An autosomal dominant intellectual developmental disorder that is characterized by global developmental delay with hypotonia, poor motor development with limited walking, impaired intellectual development with poor or absent speech, and behavioral abnormalities and that has material basis in an autosomal dominant mutation of the MEF2C gene on chromosome 5q14.3.

Identifier: DOID:0070050
Synonyms: autosomal dominant mental retardation 20; INTELLECTUAL DISABILITY, STEREOTYPIC MOVEMENTS, EPILEPSY, AND/OR CEREBRAL MALFORMATIONS; MEF2C-related condition; MEF2C-related disorder; Mental retardation, stereotypic movements, epilepsy, and/or cerebral malformations; MRD20
Parent terms: is a autosomal dominant intellectual developmental disorder; is a epilepsy; is a stereotypic movement disorder; is a Muscle Hypotonia; is a speech disorder
Evidence codes: IEA electronic annotation

Associated genes (2):
- mef2c.L (MADS box transcription enhancer factor 2, polypeptide C (myocyte enhancer factor 2C) L homeolog): implicated via orthology, IEA based on MEF2C (Hsa)
- mef2c.S (MADS box transcription enhancer factor 2, polypeptide C (myocyte enhancer factor 2C) S homeolog): implicated via orthology, IEA based on MEF2C (Hsa)
